Disease: Stickler Syndrome, Type IV
Species: Rattus norvegicus
Database: Rat Genome Database disease ontology annotations
Identifier: DOID:9001539
Synonyms: STICKLER SYNDROME, RECESSIVE; STICKLER SYNDROME, TYPE 4; STL4
Parent terms: is a Stickler syndrome
Evidence codes: ISO sequence orthology

Genes annotated directly (1):
- Col9a1 (collagen type IX alpha 1 chain): ISO from OMIM; ISO from ClinVar PMID:11565064
